GO term: positive regulation of mitotic chromosome condensation
Species: Aspergillus nidulans FGSC A4
Database: Gene Ontology annotations
Description: Any process that activates or increases the frequency, rate or extent of mitotic chromosome condensation.
Identifier: GO:1903380
Synonyms: up regulation of mitotic chromosome condensation; up-regulation of mitotic chromosome condensation; upregulation of mitotic chromosome condensation
Parent terms: is a positive regulation of cell cycle process; is a regulation of mitotic chromosome condensation; is a positive regulation of chromosome condensation
Regulates: positively regulates mitotic chromosome condensation
Aspect: biological process
Evidence codes: IEA electronic annotation

Genes annotated directly (1):
- ANIA_05815 (aurora family serine/threonine-protein kinase): involved in, IEA
